Organism: Homo sapiens
Source: ChEA3 tissue library, liver
Content: genes co-expressed with the factor in samples of this tissue

Co-expressed genes (300):
DCP2, SMARCA5, SPART, SLC39A10, ZNF730, OSBPL8, MIB1, FAR1, ASCC3, SMARCAD1, CAND1, ZBTB34, FOCAD, MYO9A, POLR2B, CLTC, CLCN3, G3BP2, SCAF8, DDX52, KDM5B, PIKFYVE, BCAT1, ZNF286A, MATR3,
PRR14L, NRAS, RANBP2, REST, SENP6, HYCC1, GAPVD1, CASP3, KIDINS220, STXBP5, DHX15, TRIP12, KLHL9, IGF2BP3, AQR, SKIC3, ACAP2, USP46, CEP350, TNIK, ZIK1, DMXL1, UBR1, XPO4, TAS2R19,
DNM1L, WDFY1, NEDD1, CEP192, ENTPD4, PTPN13, PPP1R12A, IARS1, ABRAXAS1, JARID2, XKR6, FEM1B, RLIM, KDM3B, ZNF551, TMED8, COPB1, ZNF714, N4BP2, HSPA13, MEX3C, NUP58, DPY19L3, BTRC, ZNF711,
EXOC1, ZGRF1, IREB2, ARMC8, AMMECR1, YME1L1, FIP1L1, LHFPL2, RP11-382A20.3, CDC42, SENP5, PHACTR2, CAB39, RO60, ATP7A, RAB3GAP1, PLLP, FZD3, ARHGAP19, PLEKHA8, TLN1, ADAM17, ZNF614, ABCC4, USP25,
NSMAF, PLCG2, USP34, PPIP5K2, RNF6, JAK2, CENPI, APAF1, TPR, BBS7, ANKRD50, VPS35, ZSCAN12, EXOC5, NUDT4, CPSF2, ARPP19, SP3, NAA15, PIGN, TASOR, POMK, ADD3, HACE1, NSD1,
USP24, MAP4K5, G2E3, TCF12, CA8, ATP11B, AKAP10, DDX6, NUP133, PTAR1, LIN28B, RANBP17, ZNF678, CCNJ, DIAPH3, ARFGEF1, EPG5, LAMC1, MGA, EPHA4, CPAP, MED23, UBA6, PHF6, DYNC2H1,
CEP85L, MOB1B, HIPK1, NBAS, LRBA, XPR1, BRCA2, GAB1, PLAG1, GSTCD, ZDHHC2, MAP3K7, LTN1, CORO1C, PDS5A, KIF5B, TSPYL3, ZNF28, GLS, RALGAPB, ADAM10, RB1, CSDE1, BACH1, DHX9,
ADNP2, SUCO, AMD1, MACIR, SP4, NUDT21, WDR11, DNAJB14, ZNF93, ZNF175, TET1, POLR2M, KDM5A, SMCHD1, ARHGAP21, DCAF16, TDG, VPS8, SLK, UBR5, ZNF677, SGTB, G3BP1, ZNF772, KLHL18,
LCOR, C18orf54, XPOT, LEMD3, TANC1, UGGT2, ZNF549, SINHCAF, SBNO1, SETX, CDC27, AGTPBP1, ZNF451, ANKRD27, LARS1, USP22, PWWP2A, DDHD2, DDB1, ZNF8-ERVK3-1, BCLAF1, RIF1, ZZZ3, MYH10, ZNF207,
TNPO1, HAUS6, FER, LNPEP, MTMR9, INPP5F, ATP2B1, SLC25A14P1, NUDT4B, NUDT4P2, ZNF426, GTF3C3, PCNX4, TRIM59, VPS13A, SLC7A11, MSANTD4, MANBA, PBRM1, HEATR1, INTS6L, DPP8, BRWD3, CEP97, DPY19L2,
GNAI3, KIAA0232, ZDHHC21, BMP2K, RC3H2, ZMYM4, RAVER2, ZNF431, RAPGEF2, STARD4, SACS, USP9X, STAM, PAFAH1B2, FAR2, BBX, NPAT, CCDC136, CENPE, PTK2, SPECC1, MAP3K1, ZNF737, SNX32, ZNF625,
AP4E1, BARD1, EPS15, H2AC21, SYCP2L, TBL1XR1, AC004381.6, ZNF850, RAP2A, HK1, APC, ST8SIA6, LRCH2, SMAD2, CEP135, ATP6V0A2, EIF4G3, BIRC6, IGF2BP1, SCML2, ATM, DYRK1A, TASOR2, SUSD1, FUBP1

Transcription factor: ZNF518B (zinc finger protein 518B)
